hsa-miR-218
Homo sapiens, Harmonizome dataset TargetScan Predicted Conserved microRNA Targets

Link: http://www.targetscan.org/cgi-bin/targetscan/vert_70/targetscan.cgi?mirg=hsa-miR-218
Set type: microRNA
Association: target gene-microRNA associations predicted using conserved miRNA seed sequences
Measurement: association by computational motif search

Genes (921):
TNC, SNTB2, SHMT1, PIEZO2, MTMR12, RNF103, PLA2R1, MITF, SKAP1, STAM2, RGS20, MRGBP, KCNH1, C3orf70, TSHZ2, ONECUT2, NMT2, TFAP2E, LMLN, DBN1, MED17, PLCL2, RELN, INSYN2B, ZEB2,
UGT8, AIF1L, EDEM1, HS6ST3, L3MBTL3, SGCZ, PIN4, ABRAXAS2, GALNT3, COMMD8, SLCO5A1, GPR45, KLHL29, SYT13, NCAN, HS3ST3B1, SRGAP2, C7orf25, OBI1, RCBTB1, EGLN3, GLCE, TCF19, RHOBTB1, HOOK1,
ELOVL5, CPNE8, ZWILCH, PDE7A, TMEM150C, CCDC89, ADRB1, RTN3, EPHA7, SLC17A6, PTPRA, LGR4, TRMT9B, ZNF831, PEX5L, KCTD9, STXBP1, SPSB1, MDGA1, APH1B, SATB2, NPY1R, SHC4, PLXNC1, SNX4,
USP32, UBR3, RRP1B, MYORG, LMO3, MCF2, DPP6, SFMBT1, MAST4, WNT2B, RNF139, TBC1D8B, GRM1, ROBO2, MDGA2, TOB1, HECTD2, PLPPR4, CTNND2, LRCH1, ROBO1, RNF41, PPP2R5A, TRHDE, ADGRB3,
RAB6A, MOSPD1, AKAP19, GUCY1A2, ANKS1B, SAMTOR, COL1A1, MTMR1, PSMC2, DHTKD1, SNX13, ACSL1, DPF3, KALRN, KIF16B, CERT1, BCL9, LYPD6B, C6orf62, DCUN1D1, KCNK15, ZBTB11, CDH8, RTP1, EPS8,
OTUB2, ACTN1, PCMTD2, COA1, MID2, FGF12, GNG3, RIMBP2, PCGF2, SLC35B2, SHC3, DAAM1, FLNC, PLD5, PIK3C2A, SERTAD2, JMY, ANKRD52, MAGI2, IRAG1, RIC3, MYT1L, SLC16A14, SSR3, DOCK9,
PRKAR2B, FAM3C, ARB2A, HAPLN1, BIRC6, MINAR1, GABRB3, ST8SIA4, RABEP1, INSYN2A, FAM217B, CDCA7L, YEATS4, FOXF2, TPBGL, JADE1, KIAA0040, SERPINI1, CELF4, KIRREL3, CAB39L, HCN3, KLF9, HIVEP1, CHM,
TRIM9, MCC, PDE8B, HOXD10, C5orf15, GRIK2, INHBB, VAMP7, IKZF1, DCBLD2, FAM229A, KCNT1, PBX2, CHST8, FAM13A, SHISA6, DUSP5, SEC61A1, XPO5, ARMC8, PRKG1, GALNT13, USP34, ZC4H2, POU2F2,
SOCS3, RIPOR2, TMEM178A, RCOR1, PHETA1, NAB1, DOLPP1, DNAJC13, PHAF1, DLG2, NUP50, BPNT2, COA5, BMI1, ARHGEF12, TSPAN3, SLC18A2, CDC42SE2, NRXN1, HCFC1, MAFG, COMMD3-BMI1, SOCS6, RAB8A, RARA,
ARHGEF33, CSMD3, PIK3R1, ZBTB34, KGD4, OTP, TXNDC5, BIVM, SERINC5, FAM81A, POLD3, VAT1, ZNF654, NAV3, UBQLN2, TMEM163, GOLGA7, SFRP2, MBNL2, RANBP10, PDGFRA, INTS6, PI4K2A, ACSL6, PKP4,
RBM47, ATP8B4, TACC1, TMEM9B, SLC12A2, FAAP100, SPTBN1, NPAS2, LRIG1, EID3, TAC1, SCAF11, RAP1GAP, TSPAN5, MAN2A1, L3MBTL4, CTNNA2, VOPP1, SLC24A4, FHOD3, PLGRKT, MME, ARL3, KANSL1, PAPOLA,
HPGD, POLH, SHANK2, HS3ST2, PLEK, LAMP2, CLCN5, GOLT1B, RASSF5, SCN2B, TSPAN9, OLA1, MIER3, SLC35F1, CEP85L, MYO16, SLCO3A1, ANKRD34A, GDPD5, ADARB1, SLC45A3, EXOC5, GNAI2, ZRANB1, B3GAT1,
ITSN1, TMEM68, SASH1, NAPEPLD, TOX3, SV2A, ADIPOR2, PPP4R3B, CACNA1I, SHOC2, SYPL1, TCF12, PAN3, KCTD16, SLC1A2, VPS13C, PPP1CC, ZMIZ1, SMCHD1, TENM3, POLR2C, POC1B-GALNT4, VXN, HOXA1, HOXB3,
GALNT4, SPRED2, GHITM, ADCY9, PCDHA6, ABCC4, PCDHA2, VASH2, ERRFI1, PCDHA9, GAB2, ADO, PCDHA3, PCDHA8, PCDHA5, PCDHA1, PCDHA7, PCDHA4, NSRP1, PCDHA11, PCDHA12, FAM20B, PCDHAC2, RIF1, PCDHA13,
FYCO1, RNF19B, PCDHA10, LMNB1, PCDHAC1, WDR47, CDC14B, ST8SIA5, SOST, PLCG1, OTX2, PPARGC1A, ZMIZ2, ANKRD44, TTC39C, ELMO1, KLHDC8A, STK24, STXBP4, PPP1R12C, KLHL13, KCNQ5, ARF6, EPHA8, PTPRK,
MED12L, CELF6, ZBTB39, CBX5, NECAB1, LDLRAD4, SMPD3, SLC6A1, EBF1, TRARG1, CNN1, GNAI3, TRPC3, MTPAP, PUM1, NFATC3, GPAM, SH3BP4, LARP4B, METTL21A, NHSL3, RORA, SH3KBP1, DAZAP1, ZMAT4,
MBNL1, HNRNPA3, OTUD7B, MEPCE, NUDT10, GABPA, HP1BP3, FLRT3, TMEM151A, TMEM132B, MAP3K2, GALNT6, NKAPD1, LRRN1, PDE4DIP, ARAF, CDH2, MINDY2, GDE1, SEMA6A, TMPO, RCC1, GSKIP, VSIG8, PPP2R2A,
SOCS4, PLEKHG1, SLC38A1, LCORL, CLK3, PDE12, RAPGEF4, SERBP1, NRXN3, SAMD12, SORBS1, CNTNAP2, FNDC9, SPRED1, DKK2, SAMD8, SLAIN2, JADE2, SYS1, KIF21B, GRIA2, DCX, OXSR1, ZKSCAN1, KRTAP3-3,
CNOT2, CHD6, PHC3, HMGB1, THTPA, SRP72, CALN1, HNMT, SFMBT2, AP3M1, ABCG4, BRCA1, PUM2, DNAJC27, SIAH2, WDR48, SEMA6B, GRIA4, SOX5, NXT2, SPAST, SGSM1, RET, CASKIN1, ZDHHC15,
SDC2, SCAI, TPD52, PPP2R2C, PTPRM, ZDHHC2, ATOSA, ATXN2, IDH3A, ITM2C, ANKRD27, LHX1, SHISA9, SLAIN1, DCC, SYNJ1, KCNIP3, RBM18, KLF8, TPM3, GNB1, PURA, NBEA, MSL2, SEC14L1,
ARID4B, KCND2, VGLL3, TMEM25, PTPRR, PDE3A, TBX15, ATAT1, ORC2, PSME4, TGIF2, NFIA, RPS6KA3, CSNK1E, CNOT6L, EXTL3, LMO7, ARK2C, FZD4, SLC39A1, THOC2, SGPL1, TRPC6, CAMKK1, TMEM184A,
RHOQ, SCRT1, IPO8, SV2B, ZNF202, CHFR, SOCS5, MKNK1, SERP1, REPS2, TUB, RICTOR, ATF7, PTP4A1, SFXN5, AK2, MBD6, TNIK, DDX5, HTR7, VSIG10, UBE2G1, CLDN2, RAB8B, PTPRT,
LRRFIP1, LPCAT1, RNF220, SENP1, LASP1, WDR44, BRPF3, PSD2, FCHSD2, H2AX, RIMS3, GRIP1, MECP2, PURB, TMEM33, AFF4, GRAMD4, LIFR, SPECC1L, CALML4, GNAO1, MPPED2, CCDC88A, RAPGEF2, UBE3A,
YIPF6, FBXL2, TXLNG, SETBP1, EBF3, ZFYVE26, KIF2A, CHL1, PPP1CB, ANKRD40, LYSMD3, CCDC24, CBL, BRCC3, CBX1, CADM2, AK4, RNF114, NAA15, SLC6A6, DHX57, SNX18, IPMK, CAMKK2, KIT,
BTG2, SH3GL1, CRKL, LGALSL, SPAG9, RYBP, CTTNBP2NL, MEGF9, LOX, MYSM1, NR1D2, USP45, PARP8, ARPP19, CMIP, LHFPL6, KIF3C, FLRT2, ZNF710, YPEL2, HIVEP2, PLPP3, EIF2AK3, GPR137C, ZNF236,
FUT9, BICD1, PDSS2, SSH1, HYCC1, SOX6, BCL11B, SSPN, EPB41L1, TRAF5, QSER1, FGD4, RAP1GDS1, FBRSL1, PLXNA2, TBC1D12, TAOK3, CACNB4, BAZ2B, MBLAC2, CUL3, SNCB, GPD1L, TCF20, THSD7A,
ZC3H6, SLC25A36, UBE2H, GET4, DNAL1, CRTAP, NACC1, AGBL5, CSGALNACT1, NEURL4, PAG1, ARL5B, TPCN1, PPP1R26, SKI, MARCHF4, SOCS7, DPP9, KCND1, HOXA10, KCNA1, UBE2E2, CCP110, GAN, NFATC1,
YWHAZ, TMEM123, RUFY2, EPHA5, SH3TC2, CREBZF, TMUB2, DIRAS1, WDR33, BCLAF3, STK38, UBL3, ERC2, INSIG1, CABLES1, CBX7, CCDC6, KLHDC10, ERBB4, MVB12B, LRRC7, ZNF37A, HNRNPA1, ZFX, TLK2,
BAHD1, KDM5A, GSK3B, JDP2, BICDL1, CENPB, GDI1, UNC13A, AGAP1, GPR153, WDR1, GREM1, ZNF280C, CPEB2, FOXP2, ZNFX1, ELK4, PDZD4, FAM78A, CUX1, ZNF385A, BMPR1B, ATXN1, MARCKS, MAPK8IP3,
HECTD3, SIK2, GRK3, UBTD1, SLC22A23, MMP24, PRKCE, ISLR2, SOX11, KRIT1, OTULIN, SEMA5A, ZDHHC23, SSR1, PHF20, ASIC1, HIC2, ELL2, KCNQ4, CALM1, DPF1, DAGLA, GRIK3, LIPG, RUNX2,
FOXN3, RIMS1, CDK6, NUMBL, AGPAT3, SLC6A17, NEXMIF, BEND3, PXN, EXD2, PHF6, SYT4, DNAAF9, ST18, ADGRL1, DBNDD1, KLF3, ZNF697, FRMPD4, SLC39A14, RPS6KA6, PTPA, CAVIN4, CDS1, FAT3,
SPOPL, FBXO28, PLCXD3, SYNGR1, ASPNAT, EIF5A2, TMX1, PCLO, POU2F1, BCL11A, SLC5A3, AFF1, WIPI2, ASAP1, SETD7, FRMD6, SIX4, PLXNA4, CALU, GAPVD1, DOK6, RLIM, BCAT1, FRMD4A, RPS6KB1,
ANKRD13B, SCRT2, ZNF518B, USP9X, NR2C2AP, GABRB2, ZDHHC8, SREK1, LRRC55, MAPK1IP1L, CHST15, BBX, NFE2L1, NEUROD4, HLF, GDAP2, PAX2, PSD3, AP2A1, MEF2C, THRB, TANC2, USP31, CREB1, CDC42BPA,
GFRA1, ETNK1, KCNN3, MTURN, CACUL1, PTPN11, STYX, JAKMIP3, DDX6, MEF2D, CELF5, RUNX1T1, PALM2AKAP2, CILK1, PHF24, KLF12, ATRN, DIRAS2, GATC, GFPT1, ZFP91, STX1B, FBXO41, NDRG4, RIMS4,
PTAR1, ELFN2, TCF4, CCNT2, MOCS1, WASF3, SYT1, ARHGAP5, RASSF2, MRPL22, KCNQ3, ANK1, KPNA1, UBN2, CC2D1B, KIAA1549, MARK2, TEAD1, MOB1B, MIDEAS, ANTXR2, KPNA4, DLST, ZBTB41, ZYG11B,
AGO1, AMMECR1, WIPF2, N4BP1, DNAJC3, SCAMP5, CELF1, PPME1, CASK, RFFL, ABL2, ZC3H12B, NUFIP2, BSN, SGCD, DESI2, KBTBD12, SORL1, SRCIN1, ADCY1, CGGBP1, TTYH3, NECTIN1, LPP, RNF38,
STEAP3, PGM2L1, C11orf87, GPR85, MED1, SHISA7, DCLK1, ZNF609, CTDSP2, KDM2A, NOL4L, HCN4, SPRY3, SMC1A, DPY19L3, SP1, EFNB2, CTDSPL, NEBL, PCDH19, ARRB1
